# abscission (GO:0009838)

Organism: Homo sapiens
Source: miEAA, GO Annotations indirect mature

microRNAs (118):
- hsa-let-7a-5p
- hsa-let-7b-5p
- hsa-let-7e-5p
- hsa-let-7i-5p
- hsa-miR-1-3p
- hsa-miR-103a-3p
- hsa-miR-103b
- hsa-miR-107
- hsa-miR-1183
- hsa-miR-122-5p
- hsa-miR-1224-3p
- hsa-miR-1236-5p
- hsa-miR-124-3p
- hsa-miR-1257
- hsa-miR-125b-5p
- hsa-miR-1260a
- hsa-miR-1260b
- hsa-miR-1278
- hsa-miR-1290
- hsa-miR-130a-3p
- hsa-miR-130b-3p
- hsa-miR-1468-3p
- hsa-miR-148a-3p
- hsa-miR-155-5p
- hsa-miR-15a-5p
- hsa-miR-15b-5p
- hsa-miR-16-5p
- hsa-miR-181a-2-3p
- hsa-miR-192-3p
- hsa-miR-195-5p
- hsa-miR-197-3p
- hsa-miR-19a-3p
- hsa-miR-19b-3p
- hsa-miR-218-5p
- hsa-miR-2278
- hsa-miR-24-3p
- hsa-miR-2909
- hsa-miR-301a-3p
- hsa-miR-301b-3p
- hsa-miR-30c-2-3p
- hsa-miR-3117-3p
- hsa-miR-3167
- hsa-miR-3189-5p
- hsa-miR-32-3p
- hsa-miR-324-3p
- hsa-miR-3659
- hsa-miR-3666
- hsa-miR-424-5p
- hsa-miR-4276
- hsa-miR-4278
- hsa-miR-4295
- hsa-miR-4305
- hsa-miR-4310
- hsa-miR-4473
- hsa-miR-4476
- hsa-miR-4510
- hsa-miR-4519
- hsa-miR-4524b-3p
- hsa-miR-454-3p
- hsa-miR-455-3p
- hsa-miR-4662a-5p
- hsa-miR-4663
- hsa-miR-4668-3p
- hsa-miR-4668-5p
- hsa-miR-4671-3p
- hsa-miR-4697-3p
- hsa-miR-4712-3p
- hsa-miR-4714-3p
- hsa-miR-4758-3p
- hsa-miR-4765
- hsa-miR-4768-3p
- hsa-miR-4775
- hsa-miR-4790-3p
- hsa-miR-497-5p
- hsa-miR-5190
- hsa-miR-532-3p
- hsa-miR-541-3p
- hsa-miR-548aj-5p
- hsa-miR-548aw
- hsa-miR-548f-5p
- hsa-miR-548g-5p
- hsa-miR-548x-5p
- hsa-miR-5699-5p
- hsa-miR-5702
- hsa-miR-583
- hsa-miR-6077
- hsa-miR-6081
- hsa-miR-6127
- hsa-miR-6129
- hsa-miR-6130
- hsa-miR-6133
- hsa-miR-615-3p
- hsa-miR-6165
- hsa-miR-6499-3p
- hsa-miR-6507-3p
- hsa-miR-6509-3p
- hsa-miR-654-5p
- hsa-miR-665
- hsa-miR-6733-3p
- hsa-miR-6769a-5p
- hsa-miR-6769b-5p
- hsa-miR-6783-5p
- hsa-miR-6789-5p
- hsa-miR-6824-5p
- hsa-miR-6838-5p
- hsa-miR-6873-5p
- hsa-miR-6876-5p
- hsa-miR-7-5p
- hsa-miR-7157-5p
- hsa-miR-7160-5p
- hsa-miR-766-5p
- hsa-miR-8065
- hsa-miR-8077
- hsa-miR-873-5p
- hsa-miR-876-5p
- hsa-miR-92a-2-5p
- hsa-miR-92a-3p
- hsa-miR-937-5p
